Organism: Canis lupus familiaris
Source: Gene Ontology annotations
Aspect: molecular function
Evidence codes: IBA biological aspect of ancestor; IEA electronic annotation

Genes annotated directly (4):
- SPTLC1: enables, IEA; IBA
- SPTLC2: contributes to, IEA | enables, IEA; IBA
- SPTLC3: enables, IEA; IBA
- SPTSSA: contributes to, IBA | enables, IEA

GO term: serine C-palmitoyltransferase activity
Catalysis of the reaction: L-serine + H+ + palmitoyl-CoA = 3-dehydrosphinganine + CO2 + CoA.
Identifier: GO:0004758
Parent terms: is a C-palmitoyltransferase activity
